Relations of Homo sapiens RPF1 in MSigDB transcription factor motif sets, through Pathway Commons

RPF1 has its expression controlled by ELK1; ETV7.